fluvastatin
Homo sapiens, DrugCentral

Targets (5):
- CYP2C9 (cytochrome P450 family 2 subfamily C member 9): pIC50 6.398; enzyme
- HMGCR (3-hydroxy-3-methylglutaryl-CoA reductase): inhibitor; mechanism of action; pIC50 7.55; enzyme
- NR1I3 (nuclear receptor subfamily 1 group I member 3): nuclear hormone receptor
- RXRA (retinoid X receptor alpha): pKd 4.96; nuclear hormone receptor
- SLC10A1 (solute carrier family 10 member 1): pIC50 4.4; transporter
